Optic Neuropathy
Homo sapiens, DisGeNET, all sources

UMLS: C3887709
Class: Disease or Syndrome

Score 0.1 to 0.3 (7):
KARS1 MT-ND1 KIF1A MT-ATP8 OPA1 TUB USP7

Score below 0.1, mostly text-mined (47):
EPO, EDN1, MOG, ACO2, AQP4, MT-ND6, MYOC, PRPS1, WFS1, MFN2, OPA3, AKR1B1, APOE, CASP3, CDK5, CRP, ACE, DPYSL2, ESR1, HMGB1, MT-ND4, NDUFA1, NOS2, NTRK2, P2RY6,
PGR, PMP22, MAPK8, PTEN, RAG1, SOD2, SSBP1, THY1, TNF, TP53, TSHR, TULP1, KNTC1, WDHD1, KIF1B, MMD, NDUFA13, TLR9, SEMA6A, RTN4IP1, NANOS2, PCAT2
